# positive regulation of miRNA metabolic process

Organism: Homo sapiens
Source: miEAA, miRPathDB GO Biological process mature

microRNAs (2):
hsa-miR-139-5p, hsa-miR-9-5p
